Organism: Candidozyma auris
Source: Gene Ontology annotations
Aspect: biological process
Evidence codes: IEA electronic annotation

Genes annotated directly (1):
- B9J08_002497: acts upstream of or within, IEA

GO term: regulation of linear element maturation
Any process that modulates the rate, frequency or extent of linear element maturation.
Identifier: GO:0062123
Parent terms: is a regulation of chromosome organization; is a regulation of linear element assembly
Regulates: regulates linear element maturation
